Relations of Homo sapiens PARP16 in MSigDB transcription factor motif sets, through Pathway Commons

PARP16 has its expression controlled by CUX1; IL10; MEIS1; PITX2; SMAD4; TGIF1.